# GO0005160 transforming growth factor beta receptor binding

Organism: Mus musculus
Source: miEAA, miRWalk GO mature

microRNAs (15):
- mmu-miR-26a-5p
- mmu-miR-181a-5p
- mmu-miR-9-5p
- mmu-let-7b-5p
- mmu-miR-324-3p
- mmu-miR-27b-3p
- mmu-miR-140-5p
- mmu-miR-15a-5p
- mmu-miR-18a-5p
- mmu-miR-23b-3p
- mmu-miR-24-3p
- mmu-miR-455-3p
- mmu-miR-340-5p
- mmu-miR-7b-5p
- mmu-miR-136-5p
